Organism: Homo sapiens
Source: Harmonizome dataset GWAS Catalog SNP-Phenotype Associations
Set type: phenotype
Association: gene-phenotype associations by manual GWAS curation
Measurement: genetic association by data aggregation from genome-wide association and other genetic association studies

Genes (14):
KIAA0825, HS6ST3, ARHGAP22, LOC339529, PLXDC2, MYSM1, RBFOX1, LOC101928236, INSR, LINC00917, LOC100506023, OSCP1, CREB5, UCHL3

Gene set: Diabetic retinopathy
Link: https://www.ebi.ac.uk/gwas/search?query=Diabetic retinopathy
